ERBB4 (Homo sapiens): relations recorded in curated interaction databases

ERBB4 interacts with ABL1 (IntAct/BioGRID) [PMID 16273093, 22973453]; ABL2 (IntAct/BioGRID) [PMID 16273093, 22973453]; ADAM17 (HPRD) [PMID 15534001]; ALDOA (IntAct/BioGRID) [PMID 31980649]; ANKS1A (IntAct/BioGRID) [PMID 16273093]; ANKS1B (IntAct/BioGRID) [PMID 16273093]; BCAR3 (BioGRID) [PMID 22973453]; BLK (BioGRID) [PMID 22973453]; BTC (HPRD) [PMID 11254912]; BYSL (IntAct/DIP/BioGRID) [PMID 17360433]; CBL (BioGRID) [PMID 25140053]; CCN2 (HPRD) [PMID 12297288]; CD44 (BioGRID/HPRD) [PMID 11825873]; CD9 (IntAct) [PMID 26686862]; CDC25C (IntAct/BioGRID) [PMID 28065597]; CFL1 (IntAct/BioGRID) [PMID 24658140, 31980649]; CRK (BIND/BioGRID/HPRD) [PMID 16729043, 22973453]; CRKL (IntAct) [PMID 16729043]; CUL4A (BioGRID) [PMID 32235678]; DLG1 (IntAct/BioGRID/HPRD) [PMID 12175853, 24550280]; DLG2 (BIND/IntAct/BioGRID/HPRD) [PMID 10725395]; DLG3 (BIND/IntAct/BioGRID/HPRD) [PMID 10725395, 12175853]; DLG4 (BIND/IntAct/BioGRID/HPRD) [PMID 10725395, 10839362, 12716924, 16767099, 17018285]; DUSP10 (IntAct/BioGRID) [PMID 28065597]; DUSP14 (IntAct/BioGRID) [PMID 28065597].
ERBB4 interacts with DUSP16 (IntAct/BioGRID) [PMID 28065597]; DUSP18 (IntAct/BioGRID) [PMID 28065597]; DUSP19 (IntAct/BioGRID) [PMID 28065597]; DUSP21 (IntAct/BioGRID) [PMID 28065597]; DUSP6 (IntAct/BioGRID) [PMID 28065597]; EGF (IntAct) [PMID 28988771]; EGFR (IntAct/BioGRID/HPRD) [PMID 10572067, 16061658, 23153581, 25140053, 25315821, 35384245]; ERBB2 (IntAct/DIP/BioGRID/HPRD) [PMID 8816440, 10572067, 10839362, 16767099, 21203579, 24557338 and 3 more]; ERBB3 (IntAct/BioGRID/HPRD) [PMID 7689552, 10572067, 20227043, 25315821]; EREG (IntAct/BioGRID/HPRD) [PMID 9419975, 28988771]; ERG28 (IntAct/BioGRID) [PMID 31980649]; ESR1 (BioGRID) [PMID 19439407]; FAM241B (IntAct/BioGRID) [PMID 31980649]; FES (BioGRID) [PMID 22973453]; FGR (BioGRID) [PMID 22973453]; FKBP1A (IntAct/BioGRID) [PMID 31980649]; FYN (BioGRID) [PMID 17460065]; GABARAPL2 (IntAct/BioGRID) [PMID 31980649]; GAPDH (IntAct) [PMID 24658140]; GJA1 (BioGRID) [PMID 34079125]; GOLM1 (IntAct) [PMID 27569582]; GRAP2 (BioGRID) [PMID 22973453]; GRB10 (BioGRID) [PMID 22973453]; GRB2 (BIND/IntAct/BioGRID/HPRD) [PMID 16729043, 22973453, 24658140, 25140053]; GRB7 (IntAct/BioGRID) [PMID 22973453, 29290818].
ERBB4 interacts with GRIN1 (IntAct/HPRD) [PMID 16767099]; GRIN2A (HPRD) [PMID 16767099]; HBEGF (IntAct/HPRD) [PMID 9135143]; HCK (BioGRID) [PMID 22973453]; HDAC6 (IntAct/BioGRID) [PMID 20029029, 31980649]; HSH2D (BioGRID) [PMID 22973453]; HSP90AA1 (IntAct/BioGRID) [PMID 22939624, 24658140]; HSP90AB1 (IntAct) [PMID 22939624]; HSPE1 (IntAct/BioGRID) [PMID 30021884]; ILKAP (IntAct/BioGRID) [PMID 28065597]; INPPL1 (BioGRID) [PMID 22973453]; IRF2BP2 (IntAct/BioGRID) [PMID 31980649]; ITCH (IntAct/DIP/BioGRID) [PMID 17463226, 18334649]; ITK (BioGRID) [PMID 22973453]; KALRN (BioGRID) [PMID 21483438]; LCK (BioGRID) [PMID 22973453]; LCP2 (BioGRID) [PMID 22973453]; LIFR (IntAct) [PMID 31585087]; LIG3 (IntAct) [PMID 31585087]; LRIG1 (IntAct/BioGRID) [PMID 15282549, 15345710, 20126551]; LRIG3 (BioGRID) [PMID 20126551]; LRRC7 (IntAct/BioGRID) [PMID 31980649]; LYN (BioGRID) [PMID 22973453]; MAGI2 (BioGRID) [PMID 17579610]; MATK (BioGRID) [PMID 22973453].
ERBB4 interacts with MDM2 (BioGRID) [PMID 20858735]; MTMR2 (IntAct/BioGRID) [PMID 28065597]; MTMR6 (IntAct/BioGRID) [PMID 28065597]; MTMR9 (IntAct/BioGRID) [PMID 28065597]; MUC1 (BioGRID/HPRD) [PMID 11278868]; MUC4 (BioGRID) [PMID 25315821]; NCK1 (BioGRID) [PMID 16729043, 22973453]; NCK2 (BIND/IntAct/BioGRID/HPRD) [PMID 16729043, 22973453]; NCOR1 (BioGRID) [PMID 17018285]; NEDD4 (BioGRID) [PMID 19193720]; NRG1 (IntAct/DIP/BioGRID/HPRD) [PMID 8062828, 9168115, 10970856, 28988771]; NRG2 (BioGRID/HPRD) [PMID 9168115, 15358134]; NRG3 (HPRD) [PMID 9275162]; NRG4 (HPRD) [PMID 10348342]; NTRK2 (BioGRID) [PMID 25052836]; NUDCD1 (IntAct/BioGRID) [PMID 25036637]; PIAS3 (BioGRID) [PMID 22584572]; PIAS4 (BioGRID) [PMID 22584572]; PIK3R1 (BioGRID) [PMID 22973453]; PIK3R2 (BIND/IntAct/BioGRID/HPRD) [PMID 16729043, 22973453]; PIK3R3 (BioGRID) [PMID 22973453]; PIN4 (IntAct/BioGRID) [PMID 31980649]; PLCG1 (BioGRID) [PMID 22973453]; PLCG2 (BioGRID) [PMID 22973453]; PPM1A (IntAct/BioGRID) [PMID 28065597].
ERBB4 interacts with PPM1B (IntAct/BioGRID) [PMID 28065597]; PPM1F (IntAct/BioGRID) [PMID 28065597]; PRDX5 (IntAct/BioGRID) [PMID 31980649]; PRRG4 (IntAct/BioGRID) [PMID 31980649]; PTK6 (BioGRID) [PMID 22973453]; PTPDC1 (IntAct/BioGRID) [PMID 28065597]; PTPN11 (BIND/IntAct/BioGRID) [PMID 16729043, 22973453, 28065597]; PTPN12 (IntAct/BioGRID) [PMID 28065597]; PTPN20 (BioGRID) [PMID 28065597]; PTPN21 (BioGRID) [PMID 25681686]; PTPN6 (IntAct/BioGRID) [PMID 22973453, 28065597]; PTPN7 (IntAct/BioGRID) [PMID 28065597]; PTPRH (IntAct/BioGRID) [PMID 28065597]; PTPRR (IntAct/BioGRID) [PMID 28065597]; PTPRT (IntAct/BioGRID) [PMID 28065597]; RASA1 (IntAct/BioGRID) [PMID 16273093, 22973453]; RNF41 (BioGRID/HPRD) [PMID 11867753, 27648936]; RPS27A (DIP) [PMID 18334649]; RTN4 (IntAct/BioGRID) [PMID 31980649]; S100A10 (IntAct) [PMID 31980649]; S100A11 (BioGRID) [PMID 31980649]; S100A4 (IntAct) [PMID 30083275]; SDC3 (BioGRID) [PMID 28065597]; SELENOK (IntAct/BioGRID) [PMID 31980649]; SFN (IntAct) [PMID 36931259].
ERBB4 interacts with SH2B1 (BioGRID) [PMID 22973453]; SH2B2 (BioGRID) [PMID 22973453]; SH2B3 (BioGRID) [PMID 22973453]; SH2D1A (BioGRID) [PMID 22973453]; SH2D1B (BioGRID) [PMID 22973453]; SH2D2A (BioGRID) [PMID 22973453]; SH2D3C (BioGRID) [PMID 22973453]; SH3BP2 (BioGRID) [PMID 22973453]; SHB (BioGRID) [PMID 22973453]; SHC1 (BIND/IntAct/BioGRID/HPRD) [PMID 9019162, 16273093, 16729043, 22973453, 24658140]; SHC2 (BioGRID) [PMID 22973453]; SHC3 (BioGRID) [PMID 22973453]; SHC4 (BioGRID) [PMID 22973453]; SHD (BioGRID) [PMID 22973453]; SLA (BioGRID) [PMID 22973453]; SLA2 (BioGRID) [PMID 22973453]; SMIM20 (IntAct/BioGRID) [PMID 31980649]; SNAP91 (IntAct/BioGRID) [PMID 31980649]; SNTB2 (BIND/IntAct/BioGRID/HPRD) [PMID 10725395]; SOCS1 (BioGRID) [PMID 22973453]; SOCS2 (BioGRID) [PMID 22973453]; SOCS3 (BioGRID) [PMID 22973453]; SOCS5 (BioGRID) [PMID 22973453]; SOCS6 (BioGRID) [PMID 22973453]; SRC (BioGRID) [PMID 22973453].
ERBB4 interacts with STAP1 (BioGRID) [PMID 22973453]; STAT5A (BioGRID/HPRD) [PMID 15534001, 16729043, 22584572]; STAT5B (BIND/IntAct/HPRD) [PMID 16729043]; STYX (IntAct/BioGRID) [PMID 28065597]; SYK (IntAct/BioGRID) [PMID 16273093, 22973453]; SYNM (IntAct/BioGRID) [PMID 31980649]; TAB1 (IntAct/BioGRID) [PMID 28065597]; TAB2 (BioGRID) [PMID 17018285]; TEC (BioGRID) [PMID 22973453]; TFAP2A (BioGRID) [PMID 20943952]; TFAP2C (BioGRID) [PMID 20943952]; TGFA (HPRD) [PMID 10918572]; TMA7 (IntAct/BioGRID) [PMID 31980649]; TMEM134 (IntAct/BioGRID) [PMID 31980649]; TMEM14A (IntAct/BioGRID) [PMID 31980649]; TMEM230 (IntAct/BioGRID) [PMID 31980649]; TNS1 (BioGRID) [PMID 22973453]; TNS2 (BioGRID) [PMID 22973453]; TNS3 (BioGRID) [PMID 22973453]; TNS4 (BioGRID) [PMID 22973453]; TP53 (BioGRID) [PMID 20858735]; TRIM28 (BioGRID) [PMID 20858735]; TRIM66 (BioGRID) [PMID 31753913]; TRO (IntAct/BioGRID) [PMID 17360433, 21191175]; TROAP (IntAct/DIP) [PMID 17360433].
ERBB4 interacts with TVP23B (IntAct/BioGRID) [PMID 31980649]; TXK (BioGRID) [PMID 22973453]; TXN (IntAct/BioGRID) [PMID 31980649]; UBA52 (DIP) [PMID 18334649]; UBB (DIP) [PMID 18334649]; UBC (IntAct/DIP) [PMID 18334649]; USP8 (BioGRID) [PMID 23153581]; VANGL1 (BioGRID) [PMID 27648936]; VAV1 (BioGRID) [PMID 22973453]; VAV2 (BioGRID) [PMID 22973453]; VAV3 (BioGRID) [PMID 22973453]; WWOX (IntAct/BioGRID) [PMID 16061658, 19047365, 20943952, 22584572, 24550385]; WWP1 (BioGRID) [PMID 19047365, 19561640]; XPO1 (BioGRID) [PMID 28974580]; YAP1 (IntAct/BioGRID/HPRD) [PMID 12807903, 15023535, 16061658, 19047365, 25283809]; YES1 (BioGRID) [PMID 22973453]; YWHAE (IntAct) [PMID 36931259]; ZAP70 (BioGRID) [PMID 22973453]; ZNF532 (IntAct/BioGRID) [PMID 31980649].